# SOX9 (SRY-box transcription factor 9) (part 1 of 2)

Organism: Homo sapiens
Source: TFLink, small- and large-scale evidence

Targets (8260):
AAAS AAGAB AAK1 AAMDC AAMP AANAT AAR2 AARS1 AARS2 AARSD1 AASDH AATF ABAT ABCA10 ABCA3 ABCA7 ABCB10 ABCB6 ABCB8 ABCB9 ABCC3 ABCC4 ABCC5 ABCD1 ABCD3
ABCD4 ABCE1 ABCF1 ABCF2 ABCG1 ABHD11 ABHD12 ABHD13 ABHD14A-ACY1 ABHD14B ABHD16A ABHD17B ABHD17C ABHD18 ABHD2 ABHD3 ABHD6 ABHD8 ABI2 ABITRAM ABL1 ABL2 ABLIM1 ABLIM3 ABR
ABRACL ABRAXAS1 ABRAXAS2 ABT1 ABTB1 ABTB2 ACACA ACAD10 ACAD11 ACAD8 ACAD9 ACADS ACADSB ACADVL ACAP2 ACAT1 ACAT2 ACBD3 ACBD4 ACBD5 ACBD6 ACBD7 ACER2 ACKR2 ACLY
ACO2 ACOT11 ACOT13 ACOT2 ACOT8 ACOX1 ACOX3 ACP1 ACP2 ACP6 ACRBP ACSF2 ACSF3 ACSL1 ACSL3 ACSS2 ACTB ACTG1 ACTL6A ACTMAP ACTN1 ACTN3 ACTN4 ACTR10 ACTR1A
ACTR1B ACTR2 ACTR3 ACTR3B ACTR3C ACVR1 ACVR1C ACY1 ACY3 ACYP1 ACYP2 ADAM15 ADAM17 ADAM22 ADAM8 ADAMTS17 ADAMTS6 ADAMTSL5 ADAP1 ADAP2 ADAR ADAT1 ADAT2 ADCK5 ADCY9
ADD1 ADD3 ADGRA3 ADGRE3 ADGRF3 ADGRG6 ADGRG7 ADGRL1 ADGRV1 ADHFE1 ADIPOR1 ADIPOR2 ADK ADM ADNP ADNP2 ADO ADPGK ADPRHL1 ADPRM ADPRS ADRA2A ADRA2B ADRM1 ADSL
ADSS2 AEN AFAP1 AFAP1L2 AFDN AFF1 AFF4 AFG1L AFG2A AFG3L2 AFMID AFTPH AGAP3 AGBL5 AGFG1 AGFG2 AGK AGL AGO2 AGPAT1 AGPAT2 AGPAT3 AGPAT5 AGPS AGRN
AGTPBP1 AHCY AHCYL1 AHCYL2 AHDC1 AHI1 AHNAK2 AHR AHRR AHSA2P AIDA AIFM1 AIMP2 AIRIM AJUBA AK1 AK2 AK4 AK9 AKAP10 AKAP11 AKAP13 AKAP17A AKAP19 AKAP3
AKAP5 AKAP8 AKAP8L AKAP9 AKIRIN1 AKIRIN2 AKR1A1 AKR1D1 AKR1E2 AKT1S1 AKT2 AKTIP ALAD ALAS1 ALDH16A1 ALDH18A1 ALDH2 ALDH3A2 ALDH3B1 ALDH3B2 ALDH4A1 ALDH6A1 ALDH7A1 ALDOA ALDOC
ALG1 ALG10 ALG10B ALG11 ALG12 ALG1L1P ALG2 ALG3 ALG5 ALG6 ALG8 ALG9 ALKBH1 ALKBH2 ALKBH3 ALKBH4 ALKBH6 ALKBH7 ALKBH8 ALOX12B ALOXE3 ALS2 ALYREF AMACR AMBRA1
AMD1 AMDHD1 AMDHD2 AMER1 AMH AMN1 AMOTL2 ANAPC1 ANAPC10 ANAPC15 ANAPC2 ANAPC4 ANAPC5 ANGEL1 ANGEL2 ANK3 ANKFY1 ANKHD1 ANKHD1-EIF4EBP3 ANKIB1 ANKLE2 ANKMY2 ANKRA2 ANKRD10 ANKRD11
ANKRD12 ANKRD13A ANKRD13B ANKRD13C ANKRD13C-DT ANKRD13D ANKRD16 ANKRD17 ANKRD18A ANKRD22 ANKRD23 ANKRD26 ANKRD27 ANKRD28 ANKRD29 ANKRD31 ANKRD34A ANKRD37 ANKRD39 ANKRD40 ANKRD46 ANKRD49 ANKRD50 ANKRD54 ANKRD65
ANKRD9 ANKS1A ANKS3 ANKZF1 ANLN ANO3 ANO6 ANO7 ANO8 ANO9 ANP32A ANP32B ANP32E ANTKMT ANXA10 ANXA11 ANXA2 ANXA4 ANXA5 ANXA7 AOPEP AP1G1 AP1S1 AP1S2 AP1S3
AP2A1 AP2A2 AP2B1 AP2S1 AP3B1 AP3D1 AP3M1 AP3M2 AP3S1 AP3S2 AP4B1 AP4E1 AP4M1 AP4S1 AP5B1 AP5S1 AP5Z1 APAF1 APBA3 APBB2 APBB3 APC2 APEH APH1B API5
APIP APLF APLP2 APOBEC3B APOLD1 APOM APOOL APPBP2 APPL1 APPL2 APRT APTX AQP5 AQP7 AQR AR ARAF ARAP1 ARAP2 ARAP3 ARB2A ARCN1 AREG AREL1 ARF1
ARF5 ARF6 ARFGAP1 ARFGAP2 ARFGEF1 ARFGEF2 ARFGEF3 ARFIP1 ARFIP2 ARFRP1 ARG2 ARHGAP1 ARHGAP10 ARHGAP11B ARHGAP12 ARHGAP18 ARHGAP19 ARHGAP21 ARHGAP22 ARHGAP23 ARHGAP24 ARHGAP26 ARHGAP27 ARHGAP29 ARHGAP32
ARHGAP33 ARHGAP4 ARHGAP42 ARHGAP44 ARHGAP45 ARHGAP5 ARHGDIA ARHGDIG ARHGEF1 ARHGEF11 ARHGEF12 ARHGEF16 ARHGEF17 ARHGEF19 ARHGEF2 ARHGEF26 ARHGEF3 ARHGEF38 ARHGEF9 ARID1A ARID1B ARID2 ARID3B ARID4A ARID5A
ARIH1 ARK2N ARL13B ARL14EP ARL15 ARL16 ARL17A ARL2 ARL2-SNX15 ARL2BP ARL3 ARL4A ARL4C ARL5A ARL6IP1 ARL6IP4 ARL6IP5 ARL6IP6 ARL8B ARMC1 ARMC10 ARMC2 ARMC5 ARMC6 ARMC7
ARMH1 ARMH3 ARMH4 ARNT ARPC1A ARPC2 ARPC3 ARPC4 ARPC4-TTLL3 ARPC5 ARPC5L ARPP19 ARRB1 ARRB2 ARRDC1 ARRDC3 ARRDC4 ARSA ARSD ARSJ ARSK ARV1 ARVCF ASAH1 ASAH2B
ASAP1 ASAP2 ASB13 ASB3 ASB6 ASB7 ASCC3 ASF1A ASF1B ASH1L ASH2L ASL ASMTL ASNS ASPH ASPHD1 ASPM ASPSCR1 ASRGL1 ASTE1 ASTL ASTN2 ASXL1 ATAD1 ATAD2
ATAD2B ATAD3A ATAD3B ATAD5 ATE1 ATF1 ATF2 ATF3 ATF4 ATF5 ATF6 ATF6B ATF7 ATF7-NPFF ATG101 ATG12 ATG13 ATG14 ATG16L1 ATG16L2 ATG2A ATG3 ATG4B ATG4D ATG5
ATG7 ATG9A ATL1 ATL2 ATL3 ATM ATMIN ATN1 ATOSA ATOSB ATOX1 ATP10B ATP10D ATP11A ATP13A1 ATP13A3 ATP13A4 ATP1A1 ATP1B1 ATP23 ATP2A1 ATP2A2 ATP2B1 ATP2C1 ATP2C2
ATP5F1A ATP5F1B ATP5F1C ATP5F1D ATP5F1E ATP5IF1 ATP5MC1 ATP5MC2 ATP5MC3 ATP5ME ATP5MF-PTCD1 ATP5MG ATP5MK ATP5PD ATP5PF ATP5PO ATP6AP1 ATP6AP1L ATP6V0A1 ATP6V0A2 ATP6V0B ATP6V0C ATP6V0D1 ATP6V1C1 ATP6V1C2
ATP6V1D ATP6V1E2 ATP6V1G1 ATP6V1G2 ATP6V1G2-DDX39B ATP6V1H ATP7B ATP8A1 ATP8B1 ATP8B3 ATP9B ATPAF1 ATPAF2 ATPSCKMT ATR ATRAID ATRIP ATRN ATXN1 ATXN1L ATXN2L ATXN3 ATXN7L1 ATXN7L3 ATXN7L3B
AUH AUNIP AUP1 AURKA AURKAIP1 AURKB AUTS2 AVL9 AVPI1 AVPR1B AXDND1 AXIN1 AXIN2 AZIN1 B2M B3GALNT2 B3GALT6 B3GAT3 B3GLCT B4GALT1 B4GALT3 B4GALT5 B4GALT7 B4GAT1 B9D1
B9D2 BABAM1 BACE2 BACH2 BAD BAG3 BAG4 BAG5 BAG6 BAHCC1 BAHD1 BAIAP2 BAIAP2L1 BAIAP3 BAK1 BAMBI BANF1 BANP BAP1 BAP18 BARX2 BAX BAZ1B BAZ2A BAZ2B
BBC3 BBIP1 BBLN BBOF1 BBOX1 BBS1 BBS10 BBS12 BBS4 BBS7 BBX BCAM BCAP29 BCAP31 BCAR1 BCAR3 BCAS1 BCAS2 BCAS3 BCAS4 BCAT2 BCCIP BCDIN3D BCL10 BCL11B
BCL2L1 BCL2L11 BCL2L12 BCL2L13 BCL2L2 BCL3 BCL6 BCL7A BCL7B BCL9 BCL9L BCS1L BDH1 BDNF BDP1 BECN1 BEGAIN BEND3 BEST1 BET1L BFAR BFSP1 BHLHE40 BHLHE41 BICD1
BICD2 BICDL1 BICDL2 BICRA BICRAL BIN1 BIRC2 BIRC3 BIRC5 BIRC6 BIVM BIVM-ERCC5 BKGD BLCAP BLM BLNK BLOC1S1 BLOC1S2 BLOC1S3 BLOC1S5 BLOC1S5-TXNDC5 BLOC1S6 BLTP1 BLTP3B BLVRB
BLZF1 BMAL1 BMAL2 BMERB1 BMF BMI1 BMPR1A BMS1 BNIP1 BNIP2 BOD1 BOD1L1 BOLA1 BOLA3 BOP1 BORA BORCS7 BORCS8 BPGM BPHL BPI BPNT1 BPTF BRAF BRAP
BRAT1 BRCA1 BRCA2 BRD1 BRD10 BRD3OS BRD7 BRD8 BRD9 BRF1 BRF2 BRI3 BRI3BP BRIP1 BRIX1 BRMS1 BRMS1L BROX BRPF1 BRPF3 BRSK1 BRSK2 BRWD1 BSCL2 BSDC1
BSG BSN BTAF1 BTBD10 BTBD19 BTBD7 BTBD8 BTD BTF3L4 BTG1 BTG2 BTG3 BTK BUB1 BUB1B BUB3 BUD13 BUD23 BUD31 BYSL BZW1 BZW2 C10orf143 C10orf67 C11orf24
C11orf40 C11orf65 C11orf68 C11orf91 C11orf98 C12orf43 C12orf57 C12orf60 C12orf76 C14orf93 C15orf40 C15orf61 C15orf62 C16orf46 C16orf86 C16orf95 C17orf58 C17orf75 C18orf21 C18orf32 C18orf54 C19orf33 C19orf38 C19orf44 C19orf47
C19orf53 C19orf73 C1D C1GALT1C1 C1GALT1C1L C1orf105 C1orf141 C1orf159 C1orf174 C1orf21 C1orf210 C1orf232 C1orf35 C1orf52 C1orf56 C1orf74 C1QTNF6 C1RL C2 C21orf58 C21orf91 C22orf23 C22orf39 C2CD2L C2CD3
C2CD4A C2CD5 C2orf42 C2orf68 C2orf69 C2orf76 C2orf92 C3orf38 C4orf33 C4orf36 C4orf46 C5orf22 C5orf24 C5orf34 C5orf46 C5orf63 C6orf120 C6orf132 C6orf141 C6orf47 C6orf52 C6orf62 C6orf89 C7orf25 C7orf57
C8G C8orf33 C8orf44 C8orf58 C8orf76 C8orf82 C9 C9orf85 CA11 CA13 CA9 CAAP1 CAB39 CAB39L CABIN1 CABLES2 CABP1 CACNA1G CACNA2D4 CACNB3 CACTIN CACUL1 CAD CADM2 CADPS2
CAGE1 CALB2 CALCOCO1 CALD1 CALM1 CALM2 CALM3 CALR CALR3 CALU CAMKK2 CAMKMT CAMLG CAMSAP2 CAMTA1 CAND1 CANT1 CANX CAPG CAPN10 CAPN12 CAPN5 CAPN7 CAPN8 CAPNS1
CAPRIN1 CAPRIN2 CAPS2 CAPZA2 CAPZB CARD10 CARD8 CARF CARMIL1 CARNMT1 CARS1 CARS2 CASC3 CASD1 CASK CASKIN2 CASP2 CASP7 CASP8 CASP9 CASZ1 CAT CATSPERD CATSPERG CAV1
CAVIN3 CBFB CBL CBLC CBLL1 CBLN3 CBX3 CBX4 CBX5 CBX8 CBY1 CC2D1B CC2D2B CCAR2 CCDC102B CCDC106 CCDC107 CCDC12 CCDC121 CCDC122 CCDC124 CCDC125 CCDC126 CCDC134 CCDC137
CCDC138 CCDC146 CCDC148 CCDC15 CCDC150 CCDC157 CCDC159 CCDC163 CCDC167 CCDC171 CCDC174 CCDC175 CCDC183 CCDC186 CCDC191 CCDC192 CCDC22 CCDC25 CCDC28A-AS1 CCDC30 CCDC38 CCDC39 CCDC40 CCDC43 CCDC47
CCDC51 CCDC57 CCDC59 CCDC6 CCDC61 CCDC7 CCDC71L CCDC77 CCDC78 CCDC82 CCDC83 CCDC85A CCDC85B CCDC85C CCDC86 CCDC87 CCDC88A CCDC88B CCDC9 CCDC90B CCDC92 CCDC97 CCDC9B CCHCR1 CCN1
CCN2 CCNA2 CCNB1 CCNB2 CCNB3 CCNC CCND1 CCND3 CCNDBP1 CCNF CCNG1 CCNG2 CCNH CCNI CCNI2 CCNJ CCNK CCNL1 CCNL2 CCNO CCNY CCNYL1 CCP110 CCPG1 CCRL2
CCS CCSAP CCT2 CCT3 CCT4 CCT5 CCT6A CCT6B CCT7 CCZ1B CD151 CD164 CD200 CD24 CD274 CD2AP CD2BP2 CD320 CD46 CD55 CD58 CD59 CD63 CD72 CD83
CD8A CDC123 CDC14B CDC16 CDC20 CDC23 CDC25A CDC25B CDC25C CDC26 CDC37L1 CDC40 CDC42 CDC42BPA CDC42BPB CDC42EP1 CDC42EP2 CDC42EP4 CDC42SE1 CDC45 CDC50A CDC6 CDC73 CDCA2 CDCA3
CDCA4 CDCA5 CDCA7 CDCA7L CDCA8 CDH1 CDH24 CDHR2 CDHR3 CDIN1 CDIPT CDK1 CDK11A CDK11B CDK12 CDK13 CDK16 CDK20 CDK2AP1 CDK2AP2 CDK4 CDK5 CDK5R1 CDK5RAP1 CDK5RAP2
CDK5RAP3 CDK6 CDK8 CDKAL1 CDKL3 CDKL5 CDKN1A CDKN1B CDKN1C CDKN2A CDKN2AIP CDKN2C CDKN2D CDKN3 CDNF CDON CDR2 CDS1 CDS2 CDT1 CDV3 CDYL CEACAM1 CEACAM7 CEBPA
CEBPB CEBPG CEBPZ CELF1 CELSR3 CEMIP CEMIP2 CEMP1 CENATAC CENPA CENPB CENPBD1P CENPC CENPE CENPF CENPI CENPK CENPL CENPM CENPN CENPO CENPP CENPQ CENPS CENPS-CORT
CENPT CENPU CENPW CEP112 CEP120 CEP126 CEP131 CEP135 CEP152 CEP164 CEP170 CEP170B CEP19 CEP192 CEP250 CEP290 CEP295 CEP350 CEP41 CEP43 CEP44 CEP55 CEP57 CEP57L1 CEP63
CEP68 CEP72 CEP76 CEP83 CEP85 CEP89 CEP95 CEPT1 CERCAM CERS5 CERS6 CES2 CETN2 CETN3 CFAP119 CFAP184 CFAP20 CFAP20DC CFAP210 CFAP221 CFAP263 CFAP298 CFAP298-TCP10L CFAP410 CFAP418
CFAP43 CFAP52 CFAP57 CFAP68 CFAP69 CFAP73 CFAP77 CFAP92 CFAP96 CFAP97D1 CFAP99 CFDP1 CFL1 CFLAR CFTR CGGBP1 CGRRF1 CHAF1A CHAMP1 CHCHD1 CHCHD10 CHCHD2 CHCHD3 CHCHD4 CHCHD5
CHCHD6 CHCHD7 CHCT1 CHD1 CHD1L CHD2 CHD6 CHD7 CHD8 CHD9 CHDH CHEK1 CHEK2 CHIC2 CHIT1 CHKA CHKB CHKB-CPT1B CHLSN CHM CHML CHMP1B CHMP2A CHMP4B CHMP6
CHP1 CHPF CHPF2 CHRAC1 CHRNA5 CHST11 CHST12 CHST13 CHST14 CHST3 CHSY1 CHTF8 CHTOP CHUK CHURC1-FNTB CIAO1 CIAO2A CIAO2B CIAO3 CIB1 CIB2 CIC CILK1 CIMIP2C CINP
CIP2A CIPC CIRBP CISD1 CISD2 CISD3 CISH CIT CITED1 CITED2 CITED4 CIZ1 CKAP2 CKAP2L CKAP5 CKLF CKLF-CMTM1 CKS1B CKS2 CLASP1 CLASRP CLCA4 CLCC1 CLCF1 CLCN2
CLCN3 CLCN5 CLCN6 CLCN7 CLDN1 CLDN16 CLDN23 CLDN3 CLDN6 CLDN7 CLDND1 CLEC16A CLHC1 CLIC4 CLINT1 CLIP1 CLIP2 CLIP4 CLK1 CLK3 CLK4 CLN3 CLN5 CLN6 CLNK
CLNS1A CLOCK CLP1 CLPB CLPTM1L CLSPN CLSTN1 CLSTN3 CLTA CLTB CLTC CLUH CLUL1 CLYBL CMAS CMBL CMC1 CMC2 CMPK2 CMSS1 CMTM3 CMTM7 CMTM8 CMTR1 CMTR2
CNBD2 CNBP CNDP2 CNEP1R1 CNGA1 CNGA4 CNIH1 CNIH2 CNIH4 CNKSR1 CNN3 CNNM2 CNNM3 CNNM4 CNOT1 CNOT10 CNOT11 CNOT12 CNOT3 CNOT4 CNOT6 CNOT6L CNOT7 CNOT8 CNOT9
CNP CNPPD1 CNPY2 CNPY4 CNST COA1 COA4 COA5 COA6 COA7 COA8 COASY COG1 COG2 COG3 COG4 COG5 COG6 COG8 COIL COL11A2 COL1A1 COL2A1 COL4A2 COL7A1
COL9A2 COL9A3 COMMD1 COMMD10 COMMD2 COMMD3-BMI1 COMMD4 COMMD5 COMMD6 COMMD9 COMT COMTD1 COPA COPB1 COPB2 COPE COPG1 COPG2 COPS2 COPS4 COPS5 COPS6 COPS7A COPS7B COPS8
COPS9 COPZ1 COQ10B COQ4 COQ5 COQ7 COQ8A COQ8B COQ9 CORO1C CORO2A CORO2B CORO6 CORO7 CORO7-PAM16 COTL1 COX10 COX11 COX14 COX15 COX16 COX17 COX18 COX19 COX20
COX5A COX5B COX6B1 COX6C COX7B COX7C COX8A COXFA4 COXFA4L3 CPAP CPD CPEB2 CPEB3 CPEB4 CPLANE2 CPNE1 CPNE2 CPNE8 CPOX CPSF1 CPSF2 CPSF3 CPSF4 CPSF4L CPSF7
CPT1A CPTP CPVL CR2 CRACD CRACR2A CRADD CRAMP1 CRAT CRB3 CRBN CRCP CREB1 CREB3 CREB3L2 CREB3L4 CREBBP CREBL2 CREBRF CREBZF CREG1 CRELD1 CRHR1 CRIP1 CRIPAK
CRKL CRLF3 CRLS1 CROT CRPPA CRTAP CRTC2 CRY1 CRY2 CRYBG1 CRYBG3 CRYL1 CRYM CRYZL1 CS CSAD CSDE1 CSE1L CSF2 CSGALNACT2 CSK CSKMT CSNK1D CSNK1E CSNK1G1
CSNK1G2 CSNK1G3 CSNK2A1 CSNK2A2 CSNK2B CSPP1 CSRNP2 CST9 CSTB CSTF1 CSTF2 CSTF2T CSTPP1 CT62 CTBP1 CTBP2 CTC1 CTCF CTDNEP1 CTDSP1 CTDSP2 CTDSPL2 CTH CTNNA1 CTNNBIP1
CTNNBL1 CTNND1 CTPS1 CTR9 CTSA CTSB CTSC CTSD CTSH CTSV CTSZ CTTN CTTNBP2NL CTU1 CTU2 CUEDC1 CUEDC2 CUL2 CUL3 CUL4A CUL4B CUL5 CUL7 CUL9 CUTA
CUTC CUX1 CWC15 CWC22 CWC25 CWC27 CWF19L1 CWF19L2 CXCL2 CXCL8 CXXC1 CYB561 CYB561A3 CYB561D1 CYB561D2 CYB5A CYB5B CYB5D1 CYB5D2 CYB5R4 CYB5R5 CYBA CYBC1 CYC1 CYCS
CYFIP1 CYLD CYP1A1 CYP1B1 CYP20A1 CYP26A1 CYP2F1 CYP2R1 CYP39A1 CYP3A5 CYP51A1 CYREN CYRIB CYSRT1 CYSTM1 CYTH2 CYTIP CZIB DAAM1 DAB1 DAB2 DAB2IP DAGLA DAGLB DALRD3
DAO DAP DAP3 DAPK3 DAPP1 DARS2 DAXX DAZAP2 DBF4 DBF4B DBI DBNDD2 DBNL DBP DBR1 DBT DCAF1 DCAF11 DCAF15 DCAF16 DCAF17 DCAF4 DCAF5 DCAF7 DCAKD
DCBLD2 DCC DCDC2 DCLRE1B DCLRE1C DCP1A DCP1B DCP2 DCPH1 DCT DCTN1 DCTN4 DCTN5 DCTPP1 DCUN1D2 DCUN1D3 DCUN1D4 DCUN1D5 DCXR DDA1 DDAH2 DDB1 DDHD1 DDIAS DDIT3
DDIT4 DDN DDOST DDR1 DDRGK1 DDX1 DDX11 DDX18 DDX19A DDX19B DDX21 DDX23 DDX27 DDX39A DDX39B DDX41 DDX42 DDX46 DDX47 DDX49 DDX5 DDX50 DDX51 DDX52 DDX54
DDX55 DDX56 DDX59 DDX6 DDX60 DEAF1 DECR1 DECR2 DEDD DEDD2 DEF8 DEGS2 DEK DELE1 DELEC1 DENND10 DENND1A DENND1B DENND2B DENND2D DENND4A DENND4B DENND5B DENND6A DENR
DEPDC1B DEPDC5 DEPP1 DEPTOR DERA DERL1 DERL2 DERL3 DERPC DESI1 DESI2 DET1 DEXI DFFA DGAT1 DGAT2 DGCR2 DGCR6L DGCR8 DGKA DGKB DGKD DGKE DGKQ DGLUCY
DGUOK DHCR24 DHCR7 DHDDS DHFR DHODH DHPS DHRS1 DHRS11 DHRS13 DHRS3 DHRS4L2 DHRS7 DHTKD1 DHX15 DHX16 DHX30 DHX32 DHX33 DHX34 DHX35 DHX36 DHX38 DHX57 DHX58
DHX8 DHX9 DIABLO DIAPH1 DIAPH3 DIDO1 DIO1 DIO3 DIP2A DIP2B DIP2C-AS1 DIPK2A DIS3 DISP3 DKK1 DLAT DLD DLG2 DLG4 DLG5 DLGAP5 DLL4 DLST DLX1 DLX2
DMAC2 DMAC2L DMAP1 DMBT1 DMKN DMPK DMRT2 DMTF1 DMWD DMXL1 DMXL2 DNAAF1 DNAAF11 DNAAF19 DNAAF3 DNAAF4 DNAAF5 DNAAF8 DNAH10 DNAH2 DNAH6 DNAI3 DNAI7 DNAJA1 DNAJA2
DNAJA3 DNAJB1 DNAJB11 DNAJB12 DNAJB2 DNAJB4 DNAJB5 DNAJB6 DNAJC1 DNAJC10 DNAJC11 DNAJC13 DNAJC14 DNAJC16 DNAJC17 DNAJC2 DNAJC21 DNAJC25 DNAJC25-GNG10 DNAJC27 DNAJC28 DNAJC3 DNAJC30 DNAJC4 DNAJC5
DNAJC7 DNAJC8 DNAL1 DNASE1 DNASE2 DNLZ DNM1 DNM1L DNM2 DNMT1 DNMT3A DNMT3B DNPH1 DNTTIP1 DNTTIP2 DOC2A DOCK1 DOCK4 DOCK7 DOCK8 DOCK9 DOHH DOK1 DOK4 DOLK
DOLPP1 DOP1A DOP1B DOT1L DPAGT1 DPEP1 DPF1 DPF2 DPH1 DPH2 DPH3 DPH5 DPH6 DPH7 DPM1 DPM2 DPM3 DPP3 DPP8 DPP9 DPY19L3 DPY19L4 DPY30 DR1 DRAM1
DRAM2 DRAP1 DRC10 DRC3 DRC4 DRG1 DRG2 DROSHA DSC2 DSCC1 DSE DSP DSTN DSTYK DTD1 DTL DTWD1 DTWD2 DTX4 DTYMK DUS1L DUS2 DUS3L DUS4L DUSP1
DUSP10 DUSP12 DUSP14 DUSP18 DUSP19 DUSP23 DUSP3 DUSP4 DUSP5 DUSP6 DUSP7 DUSP8 DUT DVL2 DYM DYNC1I1 DYNC1LI2 DYNC2H1 DYNC2I1 DYNC2I2 DYNLL1 DYNLL2 DYNLRB1 DYNLT2 DYNLT2B
DYNLT3 DYNLT4 DYRK1A DYRK1B DYRK2 DZANK1 DZIP3 E2F1 E2F2 E2F3 E2F4 E2F6 E2F7 E2F8 E4F1 EAF1 EAPP EARS2 EBAG9 EBNA1BP2 EBPL ECD ECE1 ECE2 ECH1
ECHDC2 ECHS1 ECSIT ECT2 EDA EDC3 EDC4 EDEM2 EDEM3 EDF1 EDN1 EEA1 EED EEF1A1 EEF1AKMT1 EEF1AKMT2 EEF1AKMT3 EEF1AKMT4 EEF1AKMT4-ECE2 EEF1B2 EEF1D EEF1E1 EEF1E1-BLOC1S5 EEF1G EEF2K
EEFSEC EEIG1 EEIG2 EEPD1 EFCAB11 EFCAB14 EFCAB5 EFCAB6 EFCAB7 EFEMP2 EFHB EFHC1 EFHD2 EFNA1 EFNA3 EFNA4 EFNA5 EFNB2 EFR3A EFTUD2 EGF EGLN1 EGLN2 EGLN3 EGR1
EGR4 EHBP1 EHBP1L1 EHD1 EHD4 EHF EHHADH EHMT1 EHMT2 EI24 EIF1 EIF1AD EIF2A EIF2AK1 EIF2AK3 EIF2B1 EIF2B2 EIF2B3 EIF2B4 EIF2B5 EIF2D EIF2S1 EIF3A EIF3B EIF3E
EIF3F EIF3G EIF3H EIF3J EIF3K EIF3M EIF4A1 EIF4A2 EIF4A3 EIF4E EIF4E2 EIF4EBP3 EIF4G1 EIF4G2 EIF4G3 EIF4H EIF5 EIF5A EIF5A2 EIF5B EIF6 EIPR1 ELAC1 ELAC2 ELAPOR2
ELAVL1 ELF1 ELF2 ELF3 ELFN2 ELK4 ELL ELL3 ELMO2 ELMO3 ELMOD2 ELOB ELOC ELOVL3 ELOVL6 ELP1 ELP3 ELP4 ELP5 ELP6 EMC1 EMC10 EMC2 EMC3 EMC4
EMC6 EMC7 EMC8 EMC9 EMD EME1 EME2 EMG1 EML2 EML3 EML6 EMP2 EMSY EMX1 ENAH ENC1 ENDOD1 ENDOV ENGASE ENHO ENKD1 ENKUR ENO1 ENO3 ENOPH1
ENOSF1 ENOX2 ENPP3 ENPP4 ENPP5 ENSA ENTPD2 ENTPD5 ENTPD6 ENTPD7 ENTR1 ENTREP3 ENY2 EOGT EOLA2 EP300 EP400 EPB41 EPB41L1 EPB41L2 EPB41L4A EPB41L4B EPB41L5 EPC2 EPCAM
EPDR1 EPG5 EPHA1 EPHB2 EPHB3 EPHB4 EPM2AIP1 EPN1 EPN3 EPOR EPPK1 EPS15 EPS8 EPS8L1 EPS8L2 EPS8L3 ERAL1 ERAP1 ERBB2 ERBIN ERCC1 ERCC2 ERCC5 ERCC6L2 ERCC8
EREG ERF ERG28 ERGIC3 ERH ERI2 ERI3 ERICH6 ERLEC1 ERLIN1 ERLIN2 ERLN ERMARD ERMP1 ERO1A ERP27 ERP29 ERP44 ERRFI1 ERV3-1 ERVK3-1 ESAM ESCO1 ESCO2 ESD
ESF1 ESPL1 ESR2 ESRP1 ESRP2 ESRRA ESRRG ESS2 ESYT1 ESYT2 ETAA1 ETF1 ETFA ETFRF1 ETHE1 ETNK1 ETV1 ETV2 ETV3 ETV4 ETV5 ETV6 ETV7 EVA1C EVI5
EVI5L EWSR1 EXD1 EXD2 EXD3 EXO1 EXOC1 EXOC2 EXOC3 EXOC3L1 EXOC4 EXOG EXOSC1 EXOSC10 EXOSC2 EXOSC3 EXOSC4 EXOSC5 EXOSC6 EXOSC8 EXPH5 EXT1 EXTL2 EXTL3 EZH1
EZH2 EZR F11R F12 F2R F2RL1 FAAH FAAH2 FAAP100 FAAP24 FADD FADS1 FAF1 FAF2 FAHD1 FAHD2A FAM110A FAM110C FAM111B FAM114A1 FAM114A2 FAM117A FAM117B FAM120A FAM120AOS
FAM124A FAM131A FAM133B FAM13A FAM13B FAM149B1 FAM156A FAM161B FAM162A FAM168A FAM168B FAM171A2 FAM185A FAM186A FAM187A FAM193B FAM204A FAM20B FAM216A FAM217B FAM221B FAM222A FAM222B FAM227A FAM227B
FAM228B FAM234A FAM241B FAM32A FAM3C FAM3D FAM43A FAM47E FAM53A FAM53C FAM76A FAM76B FAM81A FAM86C1P FAM89A FAM89B FAM8A1 FAM91A1 FAN1 FANCA FANCB FANCC FANCD2 FANCE FANCI
FANCL FANCM FANK1 FAR1 FAR2 FARP1 FARP2 FARS2 FARSA FASN FASTK FASTKD1 FASTKD2 FASTKD3 FASTKD4 FASTKD5 FAT1 FAU FAXDC2 FBF1 FBH1 FBL FBRS FBXL12 FBXL13
FBXL14 FBXL17 FBXL18 FBXL19 FBXL20 FBXL5 FBXL6 FBXL9P FBXO15 FBXO17 FBXO22 FBXO24 FBXO28 FBXO30 FBXO31 FBXO32 FBXO33 FBXO34 FBXO36 FBXO38 FBXO4 FBXO41 FBXO42 FBXO45 FBXO46
FBXO47 FBXO48 FBXO5 FBXO7 FBXW2 FBXW4 FBXW5 FBXW7 FBXW8 FBXW9 FCF1 FCHO1 FCHO2 FCHSD2 FDFT1 FDPS FDX2 FDXACB1 FDXR FEM1A FEM1B FER FERMT1 FEZ2 FFAR4
FGD2 FGD3 FGD4 FGD6 FGF11 FGF14 FGF22 FGF9 FGFR2 FGFR4 FGGY FH FHIP1B FHIP2A FHIT FHL2 FIBP FICD FIG4 FIRRM FIS1 FITM2 FKBP10 FKBP11 FKBP14
FKBP15 FKBP1A FKBP2 FKBP3 FKBP5 FKBP7 FKBP8 FKBP9 FLAD1 FLCN FLII FLNA FLNB FLOT1 FLRT3 FLT3LG FLVCR1 FLYWCH1 FLYWCH2 FMC1 FMN1 FMNL3 FN3K FNBP1L FNBP4
FNDC3B FNDC8 FNIP1 FNIP2 FNTA FOLR3 FOS FOSB FOSL1 FOSL2 FOXA1 FOXA2 FOXA3 FOXF1 FOXH1 FOXJ1 FOXJ3 FOXK1 FOXK2 FOXL1 FOXM1 FOXN2 FOXO1 FOXO3 FOXO6
FOXP2 FOXP4 FOXQ1 FOXRED1 FOXRED2 FPGS FPR1 FRA10AC1 FRAS1 FRAT1 FRAT2 FRG1 FRK FRMD3 FRMD4B FRMD5 FRMD6 FRMD8 FRS2 FRS3 FRYL FSAF1 FSCN1 FSD1L FSIP1
FTH1 FTL FTSJ3 FUBP3 FUCA2 FUS FUT2 FUT8 FUZ FXN FXR1 FXR2 FXYD3 FYCO1 FYN FYRD1 FYTTD1 FZD1 FZD2 FZD4 FZD5 FZD7 FZD8 FZR1 G3BP1
G3BP2 G6PC3 G6PD GAA GAB1 GABARAP GABARAPL1 GABPA GABPB1 GABPB2 GABRE GADD45A GADD45B GADD45G GADD45GIP1 GAK GAL3ST1 GALE GALK2 GALM GALNS GALNT10 GALNT11 GALNT12 GALNT18
GALNT4 GALNT8 GALNT9 GALT GAN GANAB GANC GAPDH GAPVD1 GAR1 GAREM1 GARNL3 GARS1 GART GAS1 GAS2L1 GAS2L3 GATA2 GATA6 GATAD1 GATAD2A GATAD2B GATB GATC GATD1
GATD3B GBA1 GBA2 GBF1 GCA GCAT GCC1 GCC2 GCDH GCH1 GCHFR GCLC GCLM GCN1 GCNT1 GCNT3 GCSH GDA GDAP1 GDAP2 GDE1 GDF15 GDF5 GDF9 GDPD5
GDPGP1 GEMIN2 GEMIN4 GEMIN5 GEMIN7 GEMIN8 GET3 GET4 GFER GFI1B GFM1 GFM2 GFOD2 GFPT1 GFUS GGA1 GGA3 GGCT GGCX GGNBP2 GGT7 GHDC GHITM GHRHR GID4
GID8 GIGYF1 GIGYF2 GIN1 GINS1 GINS2 GINS4 GIPC1 GIT1 GIT2 GJB2 GJB3 GJC3 GK5 GLB1 GLB1L2 GLCCI1 GLCE GLG1 GLI1 GLI4 GLIS1 GLMN GLMP GLO1
GLOD4 GLRX GLRX3 GLRX5 GLS GLS2 GLTP GLUD1 GLYCTK GLYR1 GMDS GMEB2 GMFB GMFG GMNN GMPPA GMPPB GMPR2 GMPS GNA11 GNA12 GNA13 GNA15 GNAI2 GNAL
GNAQ GNAS GNAZ GNB1 GNB1L GNB2 GNE GNG12 GNG3 GNG5 GNL1 GNL2 GNMT GNPAT GNPDA1 GNPTAB GNPTG GNS GOLGA3 GOLGA5 GOLGA7 GOLGA7B GOLGA8B GOLGB1 GOLIM4
GOLPH3 GOLPH3L GOLT1A GOLT1B GON4L GOPC GORAB GOSR1 GOSR2 GOT1 GOT2 GPA33 GPAA1 GPALPP1 GPAM GPANK1 GPAT3 GPAT4 GPATCH2 GPATCH2L GPATCH3 GPATCH4 GPBP1 GPBP1L1 GPC1
GPC4 GPER1 GPHRB GPKOW GPN1 GPN2 GPN3 GPR108 GPR137 GPR137B GPR137C GPR146 GPR157 GPR160 GPR173 GPR176 GPR180 GPR3 GPR35 GPR37 GPR39 GPRC5A GPRC5B GPRC5C GPRIN3
GPS2 GPSM2 GPT GPT2 GPX1 GPX2 GPX3 GPX4 GRAMD1C GRAMD2A GRAMD2B GRAMD4 GRB14 GRB2 GRB7 GRHL2 GRHL3 GRHPR GRIK4 GRIPAP1 GRK4 GRK5 GRK6 GRM3 GRN
GRPEL1 GRPEL2 GRWD1 GRXCR2 GSAP GSE1 GSK3A GSK3B GSKIP GSPT1 GSS GSTA4 GSTCD GSTO2 GSTP1 GSTZ1 GTF2A1 GTF2A2 GTF2B GTF2E1 GTF2F2 GTF2H1 GTF2H2C GTF2H3 GTF2H4
GTF2I GTF2IRD1 GTF3A GTF3C1 GTF3C2 GTF3C3 GTF3C5 GTF3C6 GTPBP1 GTPBP2 GTPBP3 GTPBP4 GTPBP6 GTPBP8 GUCA2A GUCD1 GUF1 GUK1 GULP1 GUSB GVQW3 GXYLT1 GYS1 GZF1 H1-0
H1-10 H1-2 H1-3 H1-4 H1-5 H2AC11 H2AC12 H2AC14 H2AC20 H2AC21 H2AC25 H2AC4 H2AC6 H2AC7 H2AJ H2AX H2AZ1 H2AZ2 H2BC11 H2BC12 H2BC13 H2BC14 H2BC15 H2BC17 H2BC21
H2BC26 H2BC3 H2BC4 H2BC5 H2BC9 H3-3A H3C1 H4C1 H6PD HABP4 HACD1 HACD2 HACD3 HACE1 HACL1 HADH HADHA HAGH HAGHL HAP1 HAPSTR1 HARS1 HARS2 HAS2 HASPIN
HAT1 HAUS2 HAUS4 HAUS5 HAUS6 HAUS7 HAUS8 HAVCR2 HBP1 HBS1L HCAR1 HCFC1 HCFC1R1 HCST HDAC1 HDAC10 HDAC2 HDAC3 HDAC4 HDAC5 HDAC7 HDDC3 HDGF HDGFL2 HDHD2
HDHD3 HDHD5 HDIP1 HDLBP HEATR1 HEATR5A HEBP1 HECA HECTD1 HECTD2 HECTD3 HECTD4 HEG1 HELQ HEMK1 HENMT1 HERC1 HERC3 HERC6 HERPUD1 HES1 HES4 HES6 HESX1 HEXA
HEXB HEXIM1 HEXIM2 HEY1 HGH1 HGS HHEX HIBADH HIBCH HID1 HIF1A HIF1AN HIGD1A HIGD2A HIGD2B HIKESHI HILPDA HINFP HINT1 HINT2 HINT3 HIP1 HIPK1 HIRA HIRIP3
HIVEP1 HIVEP2 HJURP HJV HK2 HLA-A HLF HLTF HM13 HMBS HMCES HMG20A HMG20B HMGA1 HMGA2 HMGB1 HMGB2 HMGCL HMGCR HMGCS1 HMGN1 HMGN2 HMGN3 HMGN4 HMGN5
HMGXB3 HMGXB4 HMMR HMOX1 HMOX2 HNRNPA0 HNRNPA1 HNRNPA2B1 HNRNPA3 HNRNPAB HNRNPC HNRNPD HNRNPDL HNRNPF HNRNPH1 HNRNPK HNRNPL HNRNPLL HNRNPM HNRNPR HNRNPU HNRNPUL1 HNRNPUL2 HNRNPUL2-BSCL2 HOMER1
HOMER2 HOMEZ HOOK1 HOOK2 HOXA1 HOXA10 HOXA13 HOXA3 HOXA5 HOXA6 HOXA9 HOXB3 HOXB5 HOXB6 HOXB7 HOXB9 HOXD10 HOXD11 HPCA HPCAL1 HPDL HPF1 HPGD HPS1 HPS3
HPS4 HPS5 HPS6 HPSE HR HRAS HRCT1 HRK HROB HS1BP3 HS3ST1 HS6ST3 HSCB HSD11B1L HSD11B2 HSD17B11 HSD17B12 HSD17B2 HSD17B4 HSD17B6 HSD17B7 HSD17B8 HSD3B7 HSDL1 HSF1
HSF2 HSF2BP HSP90AA1 HSP90B1 HSPA14 HSPA1A HSPA1B HSPA2 HSPA4 HSPA5 HSPA8 HSPA9 HSPB1 HSPB6 HSPBAP1 HSPBP1 HSPE1 HSPE1-MOB4 HSPG2 HSPH1 HTATSF1 HTD2 HTRA2 HTT HUS1
HUWE1 HYAL2 HYAL3 HYCC1 HYCC2 HYI HYKK HYLS1 HYOU1 HYPK IARS1 IARS2 IBA57 IBTK ICAM3 ICE2 ID1 ID2 IDH1 IDH3A IDH3B IDH3G IDI1 IDNK IDS
IDUA IER2 IER3 IER5 IER5L IFI30 IFIH1 IFIT5 IFNAR1 IFNLR1 IFRD1 IFRD2 IFT122 IFT140 IFT20 IFT22 IFT25 IFT27 IFT46 IFT52 IFT54 IFT56 IFT74 IFT88 IFTAP
IGF1R IGF2BP2 IGF2BP3 IGF2R IGFL4 IGFLR1 IGHMBP2 IGKV6D-41 IGSF3 IGSF9 IGSF9B IK IKBIP IKBKG IKZF2 IKZF3 IKZF4 IKZF5 IL11RA IL12B IL13RA1 IL15 IL15RA IL17RB IL18R1
IL1B IL1R1 IL1RAP IL1RN IL23A IL27RA IL4I1 IL4R IL5 IL5RA IL6ST ILDR1 ILDR2 ILF2 ILF3 ILK ILRUN IMMP1L IMMP2L IMP3 IMP4 IMPA2 IMPACT IMPDH1 IMPDH2
INAFM1 INAFM2 INAVA INCENP INF2 ING1 ING3 ING4 ING5 INHBA INHBB INIP INKA1 INKA2 INO80 INO80B INO80B-WBP1 INO80C INO80E INPP5A INPP5B INPP5F INPP5K INPPL1 INSIG1
INSIG2 INSR INTS1 INTS10 INTS11 INTS12 INTS14 INTS15 INTS3 INTS4 INTS5 INTS6 INTU INVS IP6K1 IP6K2 IPMK IPO11 IPO13 IPO4 IPO7 IPO8 IPO9 IPPK IQCC
IQCE IQCH IQGAP3 IRAK1 IRAK2 IRAK4 IRF1 IRF2 IRF2BP1 IRF2BP2 IRF2BPL IRF3 IRF5 IRF9 IRGQ IRS1 IRS2 IRX5 ISCA2 ISCU ISG15 ISG20 ISG20L2 ISL1 ISLR2
IST1 ISY1 ITFG2 ITGA2 ITGA3 ITGA6 ITGA7 ITGAE ITGAV ITGB1 ITGB1BP1 ITGB3BP ITGB4 ITGB5 ITGB8 ITPKC ITPR1 ITPR2 ITPRID2 ITPRIPL2 ITSN1 ITSN2 IVD IVNS1ABP IWS1
IZUMO4 JADE1 JADE3 JAG1 JAGN1 JAK2 JARID2 JMJD4 JMJD6 JMJD8 JOSD2 JPH1 JPT1 JPT2 JRK JRKL JSRP1 JTB JUN JUNB JUND JUP KALRN KANK2 KANK3
KANSL1 KANSL2 KANSL3 KANTR KAT14 KAT5 KAT6A KAT6B KAT7 KAT8 KATNAL1 KATNB1 KATNBL1 KATNIP KAZALD1 KBTBD3 KBTBD4 KBTBD6 KBTBD8 KCMF1 KCNA6 KCNAB2 KCNC3 KCNC4 KCNF1
KCNH8 KCNIP2 KCNK5 KCNQ1 KCNQ4 KCTD10 KCTD11 KCTD12 KCTD13 KCTD15 KCTD18 KCTD2 KCTD5 KCTD6 KCTD7 KCTD9 KDELR1 KDELR2 KDF1 KDM1A KDM3A KDM3B KDM4A KDM4B KDM4C
KDM4D KDM5A KDM5B KDM6A KDM6B KDM7A KDSR KHDC4 KHK KHNYN KHSRP KIAA0319L KIAA0586 KIAA0753 KIAA0825 KIAA1143 KIAA1191 KIAA1217 KIAA1328 KIAA1586 KIAA1958 KIAA2013 KIF11 KIF12 KIF14
KIF15 KIF16B KIF18A KIF18B KIF1B KIF20A KIF21A KIF22 KIF23 KIF26A KIF26B KIF2A KIF3A KIF3B KIF5B KIFBP KIFC1 KIFC2 KIFC3 KIN KITLG KIZ KLC4 KLF10 KLF11
KLF13 KLF3 KLF4 KLF5 KLF6 KLHDC1 KLHDC10 KLHDC2 KLHDC4 KLHDC9 KLHL11 KLHL12 KLHL17 KLHL18 KLHL2 KLHL20 KLHL23 KLHL24 KLHL25 KLHL26 KLHL27 KLHL28 KLHL3 KLHL41 KLHL42
KLHL7 KLK10 KLK6 KLLN KLRC2 KMT2A KMT2B KMT2C KMT2D KMT2E KMT5A KMT5B KMT5C KNL1 KNSTRN KNTC1 KPNA2 KPNA6 KPNA7 KPNB1 KPTN KRABD2 KRABD5 KRAS KRCC1
KREMEN1 KRIT1 KRR1 KRT10-AS1 KRT13 KRT15 KRT19 KRT5 KRT7 KRT8 KRT80 KRT86 KRTAP3-1 KRTCAP2 KSR1 KSR2 KYAT1 KYAT3 L2HGDH L3MBTL2 L3MBTL3 LACTB LACTB2 LAD1 LAMA3
LAMB2 LAMB3 LAMC2 LAMP1 LAMP2 LAMP3 LAMTOR1 LAMTOR2 LAMTOR3 LAMTOR4 LAMTOR5 LANCL2 LAP3 LARP1 LARP4 LARP4B LARP7 LARS2 LAS1L LASP1 LATS1 LATS2 LBHD1 LBR LCA5
LCMT1 LCMT2 LCN2 LCOR LCORL LDAH LDB1 LDHA LDLR LEF1 LEKR1 LEMD2 LEMD3 LENG1 LENG8 LEPR LEPROT LEPROTL1 LETM1 LETMD1 LFNG LGALS1 LGALS3BP LGALS4 LGALS9
LGALSL LGMN LGR5 LHB LHFPL2 LHPP LHX4 LIAS LIG1 LIG4 LIMA1 LIMCH1 LIME1 LIMS1 LIN37 LIN52 LIN54 LIN7B LIN7C LIPA LIPE LIPT1 LIPT2 LIX1L LLGL2
LLPH LMAN2 LMAN2L LMBR1 LMBR1L LMBRD1 LMBRD2 LMCD1 LMF2 LMNA LMNB1 LMNB2 LMNTD2 LMO4 LMO7 LMTK1 LMTK2 LNP1 LNPEP LNX2 LOC112694756 LOC441493 LONP1 LONP2 LONRF3
LOXL1 LOXL4 LPAR6 LPCAT3 LPCAT4 LPGAT1 LPIN3 LPXN LRATD1 LRATD2 LRBA LRCH1 LRCH4 LRFN3 LRFN4 LRIG1 LRP10 LRP11 LRP2BP LRP3 LRP5L LRP6 LRPAP1 LRPPRC LRR1
LRRC1 LRRC10B LRRC14 LRRC23 LRRC24 LRRC27 LRRC28 LRRC34 LRRC37A3 LRRC37B LRRC40 LRRC41 LRRC42 LRRC45 LRRC46 LRRC47 LRRC49 LRRC56 LRRC57 LRRC58 LRRC59 LRRC61 LRRC74B LRRC75B LRRC8A
LRRC8B LRRC8C LRRC8D LRRFIP2 LRSAM1 LRTOMT LRWD1 LSG1 LSM1 LSM11 LSM12 LSM14B LSM4 LSM5 LSM6 LSM7 LSM8 LSR LSS LTAP1 LTBP2 LTBP3 LTBP4 LTBR LTN1
LTO1 LTV1 LUC7L LUC7L2 LUC7L3 LUZP1 LYAR LYPD6 LYPLAL1 LYRM1 LYRM2 LYRM4 LYRM7 LYRM9 LYSET LYSMD1 LYSMD3 LYZ LZIC LZTS2 LZTS3 MAB21L4 MACC1 MACIR MACO1
MACROD1 MACROD2 MAD1L1 MAD2L1 MADCAM1 MADD MAEA MAF1 MAFA MAFB MAFG MAFK MAGEF1 MAGI1 MAGI3 MAGIX MAGOH MAGOHB MAGT1 MAIP1 MAK16 MALL MALRD1 MAMDC4 MAML1
MAML2 MAML3 MAMSTR MAN1A1 MAN1A2 MAN1B1 MAN2A1 MAN2A2 MAN2B2 MAN2C1 MANBAL MANEA MANEAL MANF MANSC1 MAOA MAP1A MAP1LC3B MAP1S MAP2 MAP2K1 MAP2K2 MAP2K3 MAP2K5 MAP3K1
MAP3K11 MAP3K12 MAP3K13 MAP3K14 MAP3K3 MAP3K4 MAP3K5 MAP3K7 MAP3K7CL MAP3K8 MAP3K9 MAP4 MAP4K1 MAP4K2 MAP4K3 MAP4K5 MAP6D1 MAP7D1 MAPDA MAPK1 MAPK10 MAPK12 MAPK1IP1L MAPK6 MAPK7
MAPK8IP3 MAPK9 MAPKAPK3 MAPKAPK5 MAPKBP1 MAPRE2 MARCHF2 MARCHF3 MARCHF4 MARCHF6 MARCHF7 MARCHF8 MARCKS MARCKSL1 MARF1 MARK2 MARK3 MARK4 MARS1 MARVELD2 MASP2 MAST4 MAT2A MAT2B MATCAP1
MATCAP2 MATN3 MATR3 MAU2 MAX MAZ MBD2 MBD3L1 MBD4 MBD6 MBIP MBLAC2 MBNL1 MBNL3 MBOAT1 MBOAT2 MBP MBTD1 MBTPS1 MBTPS2 MCAT MCCC1 MCCC2 MCEE MCF2L
MCFD2 MCIDAS MCL1 MCM10 MCM2 MCM3 MCM3AP MCM4 MCM5 MCM6 MCM7 MCM8 MCMBP MCOLN1 MCRIP1 MCRIP2 MCTP2 MCU MCUR1 MDC1 MDFI MDH1 MDH1B MDH2 MDM2
MDM4 MDN1 MDP1 ME1 ME2 MECP2 MECR MED1 MED10 MED13 MED13L MED14 MED15 MED16 MED18 MED19 MED20 MED22 MED23 MED24 MED25 MED27 MED28 MED29 MED30
MED4 MED6 MED9 MEF2B MEF2D MEGF8 MEGF9 MEIS1 MEIS2 MELTF MEMO1 MEPCE MESD MEST MET METAP1 METAP1D METRN METRNL METTL1 METTL13 METTL14 METTL15 METTL17 METTL18
METTL21A METTL22 METTL23 METTL25 METTL25B METTL26 METTL2B METTL3 METTL4 METTL5 METTL6 METTL9 MEX3B MFAP3 MFAP3L MFF MFGE8 MFN1 MFN2 MFNG MFSD1 MFSD11 MFSD12 MFSD2A MFSD6
MGAM2 MGAT2 MGAT4B MGAT5 MGRN1 MGST1 MGST3 MIA MIA2 MIA3 MIB1 MIB2 MICAL1 MICAL2 MICAL3 MICALL2 MICOS10 MICOS10-NBL1 MICU2 MID1IP1 MIDEAS MIDN MIEF1 MIEF2 MIEN1
MIER1 MIER2 MIF MIF4GD MIGA1 MIIP MIMS1 MINDY1 MINDY2 MINK1 MINPP1 MIOS MIPEP MIS12 MIS18BP1 MISFA MISO1 MISP MITD1 MITF MIX23 MKI67 MKKS MKLN1 MKNK2
MKRN1 MKRN2 MKS1 MLEC MLF2 MLH1 MLIP MLLT1 MLLT3 MLPH MLST8 MLX MLXIP MLYCD MMAB MMACHC MMADHC MMP11 MMP15 MMP24OS MMRN2 MMUT MNAT1 MND1 MNMIP1
MNS1 MNT MNX1 MOB3A MOB4 MOCS3 MOGS MON1B MON2 MORC2 MORC3 MORC4 MORF4L1 MORF4L2 MORN1 MORN2 MORN4 MOSPD2 MPC1 MPC2 MPDU1 MPG MPHOSPH10 MPHOSPH8 MPHOSPH9
MPI MPLKIP MPND MPPE1 MPRIP MPST MPV17 MPV17L2 MPZL1 MPZL2 MPZL3 MRAP2 MRE11 MRFAP1 MRFAP1L1 MRGBP MRM1 MRM2 MRM3 MROH1 MROH6 MROH8 MRPL1 MRPL10 MRPL12
MRPL13 MRPL15 MRPL16 MRPL17 MRPL18 MRPL19 MRPL2 MRPL20 MRPL21 MRPL22 MRPL24 MRPL27 MRPL28 MRPL3 MRPL30 MRPL32 MRPL33 MRPL34 MRPL36 MRPL38 MRPL39 MRPL4 MRPL40 MRPL42 MRPL43
MRPL44 MRPL46 MRPL47 MRPL48 MRPL49 MRPL50 MRPL51 MRPL52 MRPL53 MRPL54 MRPL55 MRPL57 MRPL58 MRPL9 MRPS10 MRPS11 MRPS12 MRPS14 MRPS15 MRPS16 MRPS17 MRPS18A MRPS18C MRPS2 MRPS22
MRPS23 MRPS24 MRPS25 MRPS26 MRPS27 MRPS30 MRPS31 MRPS33 MRPS34 MRPS35 MRPS7 MRRF MRS2 MRTFA MRTFB MRTO4 MSANTD2 MSANTD3 MSANTD4 MSH2 MSH3 MSL2 MSL3 MSMO1 MSMP
MSRB1 MSRB2 MST1 MST1R MSTO1 MSX1 MSX2 MT-ND4 MT1E MT1X MT2A MT3 MTA2 MTAP MTBP MTCH1 MTCH2 MTCL1 MTCL2 MTDH MTERF1 MTERF2 MTERF3 MTERF4 MTF1
MTF2 MTFMT MTFP1 MTFR1L MTFR2 MTG1 MTG2 MTHFD1 MTHFD1L MTHFD2 MTHFD2L MTHFR MTHFS MTIF2 MTIF3 MTLN MTM1 MTMR12 MTMR14 MTMR2 MTMR4 MTMR8 MTNAP1 MTO1 MTOR
